Organism: Mus musculus
Source: Alliance of Genome Resources curated wild-type expression
Aspect: anatomical structure

Genes expressed here (9):
- Scgn (secretagogin, EF-hand calcium binding protein): (TS28, RT-PCR) PMID:20529129
- Capn5 (calpain 5): (TS28, knock-in reporter)
- Cul5 (cullin 5): (TS28, knock-in reporter) PMID:30269386; (TS27, knock-in reporter) PMID:30269386
- Hspb8 (heat shock protein family B (small) member 8): (TS28, RNA in situ) PMID:22213583
- Adcy1 (adenylate cyclase 1): (TS28, RNA in situ) PMID:15844169
- Adamts4 (ADAM metallopeptidase with thrombospondin type 1 motif 4): (TS28, knock-in reporter)
- Lingo1 (leucine rich repeat and Ig domain containing 1): (TS28, immunohistochemistry) PMID:18186492; (TS27, immunohistochemistry) PMID:18186492
- Adcy8 (adenylate cyclase 8): (TS28, RNA in situ) PMID:15844169; (TS27, RNA in situ) PMID:15844169
- Epha5 (Eph receptor A5): (TS28, knock-in reporter) PMID:19326470

Further genes annotated to more specific terms (23):
- Adam11 (a disintegrin and metallopeptidase domain 11)
- Ahi1 (Abelson helper integration site 1)
- Amhr2 (anti-Mullerian hormone type 2 receptor)
- Barhl2 (BarH like homeobox 2)
- Bsg (basigin)
- Cbln2 (cerebellin 2 precursor protein)
- Chat (choline O-acetyltransferase)
- Cygb (cytoglobin)
- Dmrtb1 (DMRT-like family B with proline-rich C-terminal, 1)
- Fam3c (FAM3 metabolism regulating signaling molecule C)
- Flt3 (FMS-like tyrosine kinase 3)
- Gnrh1 (gonadotropin releasing hormone 1)
- Gpr155 (G protein-coupled receptor 155)
- Gpr26 (G protein-coupled receptor 26)
- Lsamp (limbic system-associated membrane protein)
- Msi2 (musashi RNA-binding protein 2)
- Nrp2 (neuropilin 2)
- Prmt8 (protein arginine N-methyltransferase 8)
- Ptprd (protein tyrosine phosphatase receptor type D)
- Rspo4 (R-spondin 4)
- Sfrp2 (secreted frizzled-related protein 2)
- Slc17a5 (solute carrier family 17 (anion/sugar transporter), member 5)
- Tbr1 (T-box brain transcription factor 1)

Structure: medial septal complex
Identifier: EMAPA:35552
Parent terms: part of telencephalon septum
Child terms with annotated genes: medial septal nucleus (14); nucleus of diagonal band (22)
